PMC4219296 F1
Homo sapiens, Enrichr library PFOCR Pathways 2023

Study: PMC4219296
Set type: genes read from a pathway figure of a published paper
Resource: https://pfocr.wikipathways.org/

Genes (10):
APC, BCL9, CDH1, GSK3B, LRP5, LRP6, MMP7, NLK, ROR2, RYK
